# Smooth Muscle Cell Dysfunction in Arterial Hypertension

Organism: Homo sapiens
Source: Enrichr library Elsevier Pathway Collection
Set type: genes taking part in a curated pathway
Resource: http://www.transgene.ru/disease-pathways/

Genes (50):
- ACTA2 (actin alpha 2, smooth muscle)
- ADRA1A (adrenoceptor alpha 1A)
- AGT (angiotensinogen)
- AGTR1 (angiotensin II receptor type 1)
- AGTRAP (angiotensin II receptor associated protein)
- AKT1 (AKT serine/threonine kinase 1)
- AVP (arginine vasopressin)
- AVPR1A (arginine vasopressin receptor 1A)
- BRAF (B-Raf proto-oncogene, serine/threonine kinase)
- CACNA1C (calcium voltage-gated channel subunit alpha1 C)
- CACNA2D1 (calcium voltage-gated channel auxiliary subunit alpha2delta 1)
- CACNB2 (calcium voltage-gated channel auxiliary subunit beta 2)
- EDN1 (endothelin 1)
- EDNRA (endothelin receptor type A)
- EDNRB (endothelin receptor type B)
- EGR1 (early growth response 1)
- ELK1 (ETS transcription factor ELK1)
- FOS (Fos proto-oncogene, AP-1 transcription factor subunit)
- GNA11 (G protein subunit alpha 11)
- GNAQ (G protein subunit alpha q)
- GRB2 (growth factor receptor bound protein 2)
- HRAS (HRas proto-oncogene, GTPase)
- ITPR1 (inositol 1,4,5-trisphosphate receptor type 1)
- JUN (Jun proto-oncogene, AP-1 transcription factor subunit)
- KRAS (KRas proto-oncogene, GTPase)
- MAP2K1 (mitogen-activated protein kinase kinase 1)
- MAP2K2 (mitogen-activated protein kinase kinase 2)
- MAPK1 (mitogen-activated protein kinase 1)
- MAPK3 (mitogen-activated protein kinase 3)
- MRTFA (myocardin related transcription factor A)
- MTOR (mechanistic target of rapamycin kinase)
- MYC (MYC proto-oncogene, bHLH transcription factor)
- MYL12B (myosin light chain 12B)
- MYLK (myosin light chain kinase)
- MYOCD (myocardin)
- PDPK1 (3-phosphoinositide dependent protein kinase 1)
- PIK3CA (phosphatidylinositol-4,5-bisphosphate 3-kinase catalytic subunit alpha)
- PIK3R1 (phosphoinositide-3-kinase regulatory subunit 1)
- PRKCD (protein kinase C delta)
- PTK2B (protein tyrosine kinase 2 beta)
- RASGRF1 (Ras protein specific guanine nucleotide releasing factor 1)
- RASGRP1 (RAS guanyl releasing protein 1)
- RHOA (ras homolog family member A)
- ROCK1 (Rho associated coiled-coil containing protein kinase 1)
- RYR3 (ryanodine receptor 3)
- SHC1 (SHC adaptor protein 1)
- SOS1 (SOS Ras/Rac guanine nucleotide exchange factor 1)
- SRC (SRC proto-oncogene, non-receptor tyrosine kinase)
- SRF (serum response factor)
- TAGLN (transgelin)
